Organism: Homo sapiens
Source: ChIP-Atlas target genes
Method: ChIP-seq peaks within 5 kb of the transcription start site, averaged over public experiments; at most 1,000 genes are listed

Genes ranked by mean peak score (1000):
SSNA1, ANAPC2, TBL3, NOC4L, DDX51, RBM42, CWC25, CCDC86, FANCD2, ACOX3, ADPGK, TRMT44, MRM3, GLOD4, HAUS5, NUP153, MRPL55, MAGOHB, RPS6KB2, AP2B1, TRIAP1, RLF, PPIL4, POMZP3, NUP214,
TRMT61B, RNF151, FAM149B1, ECD, SPTLC1, CCDC59, ZNF721, PIGG, GTF2H3, EIF2B1, RRM1, SSU72, NDC80, METTL4, IPO11, BDP1, MAGOH, GPAM, C1D, NOP9, DHRS1, COPS8, OXNAD1, DPH3, DHDDS,
TMEM208, FBXL9P, MTHFSD, RMDN3, SRRD, HPS4, CCDC124, FBXW7, ORMDL3, LDAH, ATXN1L, SLC35E1, RNF139, AASDH, APTX, PINX1, KPTN, RPL9, LIAS, TRMT5, SLC38A6, QTRT2, CCDC191, RANBP2, COMMD1,
CCT4, TFPT, PRPF31, MAPKAPK5, AOPEP, SRSF11, LRRC40, RNF166, CTU2, UQCC4, ZFPL1, CATSPERH, CDCA5, WDR53, FBXO45, RANBP6, CHMP4B, KIF15, KIAA1143, NFX1, ACAD9, RNPS1, RAD18, TSLIG2, ZFAND2A,
CMTR1, SPHK2, RPL18, SACK1E, PPP2R3B, DHX40, ZC3H3, SF3B5, PGBD4, EMC7, CHMP1B, CTDP1, PWP1, TUBGCP6, BOD1, DUS2, DDX28, ZNG1E, AP5S1, CFAP410, FDXR, MRPL4, ATP9B, TTC1, WDR4,
ZNG1C, ZNF614, CDADC1, MAP3K7, ING4, PHF7, BAP1, ABCF2, RPS8, MRPL2, KLC4, UBR4, ZNG1F, ZNF268, LANCL2, THUMPD1, DDX19A, WFDC3, DNTTIP1, ZNG1B, CHLSN, GTPBP10, OR6B2, NDUFA10, OGDH,
POLR1F, RTF2, SLC25A3, TMEM183A, RRP1, ICE1, MFN2, MED9, HECA, VPS37B, GAN, PPWD1, CENPK, NOLC1, CHPF2, ATG5, NAT10, FDXACB1, CFAP68, ZNF547, TRAPPC2B, PABIR1, CDK11B, RBM18, MRRF,
NUP42, TRUB1, UBE4A, PUM3, NUFIP1, GPALPP1, ZNF26, NPHP1, CENPW, NDUFV1, NAF1, ZNF593, C1orf232, NCBP2AS2, NCBP2, SUPV3L1, MED27, GHITM, SAP30BP, RECQL5, JOSD2, ASPDH, SNRPC, SLC35F5, MED20,
BYSL, CYCS, VPS37A, CNOT7, IDH3B, PURB, WASHC5, NSMCE2, EXOSC9, AMN1, USP36, XAB2, PCP2, MMUT, CENPQ, RPIA, WDR75, MAP3K13, DYNLT2, ERMARD, NUP133, SPRYD4, RPL6, PTPN11, TMEM230,
DDX49, COPE, RNASEH1, SIVA1, RPLP2, PIDD1, POLR1H, SKIC2, NELFE, XPNPEP3, ST13, CDK11A, SETD3, CCNK, FEM1A, FASTKD4, DNAJB7, VPS4B, HOMER1, FBXW9, SRPRA, ZNF426, ANAPC10, ABCE1, PAK1IP1,
C6orf52, CLPB, BET1, TUFM, SH2B1, AP1G1, BRMS1, B4GAT1, RCE1, UFSP2, CFAP96, PSMB2, HES4, ABT1, CCNL1, PELP1, NUDT18, MIA3, NELFA, DNAJB12, C1orf74, TPT1, PFAS, THOC1, NUP155,
WHR1, DXO, ZNRD2, FAM89B, FBXL18, PSTK, PRKRIP1, BLOC1S5, CCNA2, TMEM147, PDE4A, METTL25B, ISG20L2, ZNF335, DHX36, SNRPB2, PEX10, BCAS2, RFC3, SERP1, EIF2A, ATG16L1, NOL10, BRAF, HINT3,
RAD23A, SF3B6, FAM228B, SCFD2, COX18, ZNF805, UBAC1, ZSWIM7, TTC19, SELENOK, NRAS, LRRC57, HAUS2, MDN1, PEF1, N4BP1, ESYT2, POT1, POLR2K, FBXO43, MVK, RNF7, MAP2K1, PPP4R3A, PPIG,
ZGRF1, LARP7, SMU1, LOC102724594, U2AF1, RPL8, ATRIP, TTLL5, ERG28, RALGAPA1, PLAA, IFT74, FCF1, AREL1, ZNF576, IRGQ, MTURN, RPP14, HTD2, RPL24, RFC1, NCAPH2, LMF2, LARS1, ZNF2,
SLC71A2, MECR, ZNF34, RNMT, MIMS1, VCPKMT, TBC1D22A, PAK1, RPS29, ZCCHC9, ZBTB21, ELOVL5, TMUB2, XRCC2, ERCC5, PGAP2, ELP1, ABITRAM, MED30, CLPTM1L, DNAJC30, BUD23, SPTY2D1, NDUFB6, ZNF133,
PISD, COQ7, SENP2, SMPD4, MZT2B, RFX1, ZNG1A, EMC4, PES1, MAPK8IP3, FAF1, TBCCD1, DNAJB11, TPR, ODR4, ATAD3A, SLC71A3P, TMEM198, CHPF, RBM23, EDC3, CHD2, WDR74, TNFAIP1, IFT20,
PRC1, FAM156B, FAM156A, USP8, KLHDC4, RAB11B, OTUD6B, HPS5, GTF2H1, GARS1, SPACA9, AK8, KLHL7, FAHD2A, RAB5IF, YTHDC1, RPL23, SAMD10, PRPF6, C12orf43, ADAR, SLC25A16, TTI1, RPRD1B, TAF11,
ANKS1A, SLC35B1, MRPL21, IGHMBP2, TIMM10B, ARFIP2, CWF19L1, SPATA7, STK38L, ARHGEF7, ZC3H18, MRPS17, ERLIN2, CACYBP, SPSB3, STXBP3, MXI1, OPA3, PIGU, ZBTB11, JOSD1, GTPBP1, KLHL12, UBQLN1, AHCYL1,
TMEM259, USP14, EFCAB14, GUK1, ADAT1, RBKS, BABAM2, CNN2, CAAP1, MIB2, SNAPC5, RNF141, CENPE, MYL5, ATP5ME, TRMT2A, RANBP1, ARF4, ZDHHC7, STRAP, NXF1, MED6, UBAP2, PRPF4, CDC26,
PHF5A, ACO2, PACRGL, CMSS1, C9orf72, TRMT10C, SNF8, UMPS, WDHD1, SOCS4, PRMT9, EIF2S2, BIRC2, SLC25A36, OXSR1, ZNF460, PSME3, STARD3NL, UBE2H, TRMO, EDF1, TBP, PSMB1, GUF1, GAR1,
ZNF543, SECISBP2, ANKRD17, EIF1, UTP15, ANKRA2, ZNF266, TXNL1, ILRUN, PSMD3, BRCA1, CALCOCO1, METTL1, EEF1AKMT3, TOMM6, KDM5A, CCDC77, CYP27B1, ATG7, FAM187A, EFTUD2, DNAAF19, CCNH, MCM10, NAA40,
CCNI, PKN2, ZNF628, SKIC8, ZNF76, PARP2, GTF3C2, CFAP263, STEEP1, ZNHIT2, FAU, STX4, TUT1, IFT172, ZNF304, ZNF140, ZNF263, ING3, RABL3, GTF2E1, FAM76A, TOP2B, DNTTIP2, CDC5L, TTC16,
PTRH1, ZNF200, FAM131A, RBM15B, PPP1R3E, BCL2L2-PABPN1, BCL2L2, POGZ, RBM22, PSKH1, PDCD7, USP42, FAM174A, SNX5, MGME1, TRAK2, STRADB, WARS2, TCF3, CLCN3, B2M, TRA2A, MZT2A, ZNF23, SCAF1,
RRAS, THAP4, ATG4B, YME1L1, TFIP11, MBIP, SEC13, KICS2, GARIN5A, EMC10, MUL1, B3GAT3, TMEM222, RPUSD2, CCDC32, LENG8, SLC30A9, GZF1, RPS28, NDUFA7, ZNF143, TXN2, BLTP1, YTHDC2, NRBF2,
RRP1B, HSF2BP, RACGAP1, RFT1, CDCA8, AIRIM, EIF4A1, LAMTOR5, DUS4L-BCAP29, DUS4L, COG5, RNF44, CDHR2, UBA52, ATAD3B, IFRD2, FDPS, KATNIP, GTF3C1, ZDHHC3, EXOSC7, SIRT2, NFKBIB, PDE7A, FBXW2,
PRMT3, LOXL3, DOK1, THRAP3, LRRC8A, KYAT1, EIF3H, YJU2, LONP1, CATSPERD, ZNF384, THADA, AKIRIN1, WSB1, NBEAL1, POLR2M, NRDC, STK16, GLB1L, HIRIP3, GTF2IRD2B, CDC14B, IMPDH2, MDP1, CHMP4A,
GPKOW, TMEM70, ELOC, NSUN6, RTRAF, RPA2, SDE2, TM9SF4, LMBR1, RPS13, NBR1, SPATC1L, ARG2, TIMM13, TPRN, TMEM203, NDOR1, ZBED8L, B3GALNT2, CREB3L2, ENDOV, ZNF830, CCT6B, ATP5MC1, POLA1,
CYP46A1, ARIH1, NEK1, PRPF38A, ORC1, KCNAB3, CNTROB, TMEM71, PHF20L1, SESN1, CEP57L1, XRN2, UBN1, GLYR1, NOP58, TMEM128, NOAZFP, WDR48, SCN11A, CARNMT1, RNH1, CCAR2, C8orf58, LMTK2, MEF2D,
XRCC6, DESI1, ZC3H13, DDX10, SLC25A37, NUMA1, LRTOMT, DDX18, TMEM237, ZBTB37, CHMP7, UBAP1, CCNT1, DNAJC27, DLD, NHP2, SART3, ISCU, TSC22D2, TRIP10, GPR108, NIPA2, HDAC6, GOLGA1, RPL12,
LRSAM1, FAM76B, CEP57, INTS12, GSTCD, LTN1, TMEM175, GAK, RABGEF1, TRMT10A, MTTP, TPP1, COX14, PIK3R4, FBXO34, DRC8, STAU1, PPP1R12C, EPN1, ZNF367, TMEM217, TBC1D22B, DDX27, ELL2, CCP110,
SLC9B1, RAB8B, ZZEF1, CYB5D2, TEAD1, CSTF1, AURKA, WDR18, RPL21, ZBTB45, STX18, TRIM28, SIKE1, SPATA2L, DDX42, CCDC47, ALS2, CBR4, CENPBD1P, NARS1, PAF1, CDIP1, CSNK1G2, PPAN-P2RY11, PPAN,
ANGPTL6, PEX11G, ZNF891, ZNF10, ADIPOR2, HSPE1-MOB4, HSPE1, HSPD1, CLTC, GPSM3, ZFYVE27, CKS2, MLF1, CNOT1, TMTC4, KLC1, UCHL5, RO60, OSBP, ELP5, CTDNEP1, HNRNPA3, BTBD9, TYK2, MORF4L1,
GEMIN6, TPP2, RPL27, TPM3, CDC25C, SCAF11, CLASP2, SLC25A33, ZNF165, DCAF1, TP53BP1, RPS11, TSSC4, HAT1, CDC37, ATP1B3, ICE2, SPRING1, RNFT2, RIC8B, FAM53C, SENP5, ENSA, METTL13, BTG1,
FAM177A1, TPD52L2, ABHD16B, PARD6A, ACD, IBA57, DIABLO, YTHDF3, GMPPB, AMIGO3, TRNT1, USP20, C9orf78, SPATA2, VIPAS39, AHSA1, DIAPH3, POLR3D, ANKHD1-EIF4EBP3, ANKHD1, LUC7L2, FMC1-LUC7L2, FMC1, ZNF653, ZNF548,
USP2, KAT7, TMF1, NR1H2, LOC100421372, HSPA14, CDNF, ZNF331, RPRD1A, RBBP6, C8orf33, C5orf15, ETF1, UQCRQ, GDF9, ERI3, GALNT11, FAM220A, PPP1R15A, PLEKHA4, ZCRB1, PPHLN1, RPS27, RAB13, MPZL3,
RAB5A, EFHB, PCBP2, CYSTM1, KAT5, YJU2B, BCL10, ZFYVE28, CFAP99, ZNF561, KMT5C, KAT8, TRIM52, UTP11, ZC3H4, KIFC1, RPL34, CREM, TRAP1, CD2BP2, FOXO3, PPP1R15B, ATP2B1, VMP1, PTRH2,
VCP, EXOC6B, SRSF5, CENPN, ZNF79, R3HDM2, INHBC, CCDC174, WIZ, LRRC59, AFTPH, GCC1, ARF5, PMVK, NGDN, NR4A3, SNX16, RPS3, WDR81, TNKS, TMEM127, CIAO1, SUPT6H, SDF2, TBC1D23,
COX8A, PCNP, H2BC7, RPL13A, NEDD1, H2BC15, H2AC15, PNPLA6, H4C5, HNRNPDL, ENOPH1, GLYCTK, HSPA5, PSMC4, PRR25, CWC22, GTF2B, PPP2CA, MVD, RPS2, EXO1, RB1, DCP1A, METTL15, KIF18A,
JARID2, ZBTB48, NDUFB2, TSPAN31, AGAP2, MTBP, MRPL13, GPHRA, ELK4, SLC35A4, APBB3, C6orf62, XRN1, CLK1, TSTD2, NCBP1, MYBPC2, RAB8A, PHB2, LCLAT1, INTS7, DTL, GID4, ATPAF2, RING1,
HSD17B8, VPS18, GOLGA5, ARMC5, THOP1, SGTA, NSMF, UBALD1, AURKAIP1, PNPLA8, CCDC150, SF3A1, CCDC157, RECQL4, LRRC14, UBE2S, NSRP1, MZF1, GTPBP4, TAF10, TRAF4, TMEM101, CDC42, LEMD3, RAB5B

Factor: CREB1 (cAMP responsive element binding protein 1)
